Single ventricle of indeterminate morphology
Homo sapiens, Human Phenotype Ontology gene annotations

Identifier: HP:0011680
Parent terms: is a Single ventricle

Genes with this phenotype in their diseases (1):
- PLXND1 (plexin D1): congenital heart defects, multiple types, 9 (OMIM:620294, 1/4)
